# hsa-miR-3123

Organism: Homo sapiens
Source: Harmonizome dataset TargetScan Predicted Nonconserved microRNA Targets
Set type: microRNA
Association: target gene-microRNA associations predicted using nonconserved miRNA seed sequences
Measurement: association by computational motif search

Genes (601):
ISCA1 MCOLN2 BACH1 TRNT1 P2RY14 AGMO ALG10B OXLD1 CYP3A43 LRRC39 SLC31A2 TASOR ZCCHC9 XIRP1 PET117 DGKE ZNF260 ATP2C1 AHR ABCC9 RBM28 LYSMD2 SMC4 ZNF69 SHQ1
PDS5A MTCL2 FZD3 GYPB GYPE ZFP64 FABP2 ABCA13 CYP51A1 GALNT13 NOC3L CFI DMAC2 NUDT4 SENP6 WWC1 SYCP2 MTFR1 UBE3D PAGE2 UGT1A8 INA UGT1A9 ZNF33A SLC35G1
UGT1A4 UGT1A5 UGT1A6 UGT1A7 UGT1A1 RBM4 UGT1A3 IFI44L ZNF558 KCNMB1 MS4A1 KRTAP9-2 ZNF721 GPC6 GABARAPL2 WDR12 GRHPR RNFT2 MRPS33 FBXL3 ARMC2 TMEM260 C1RL UGT1A10 KLHDC7A
DBX2 SRD5A1 TRIM22 KRTAP9-8 KRTAP9-3 PTPRQ PSRC1 CHAF1A KRTAP19-3 EFHC2 CLEC2B PECR CCDC93 KRTAP9-4 B4GALT4 VCP MTTP PALS1 FCHO2 NDUFB5 EXOC5 BAG2 CORO1B ADAM28 TTC31
SLC35E3 HTR4 TRAF5 PAGE2B ACO1 KRTAP4-3 DNAAF6 VPS26A ABCC5 CD46 FYB1 HNRNPA1 COL4A3 PHKA1 LPCAT2 MAGI1 CRNKL1 BMPR1A CUTC ACOT13 EVI2A RTL9 GIN1 RASGRP4 NDN
AZIN1 FREM2 C19orf12 CCDC126 MYO6 RNPEP CLP1 MASP1 MME ANXA2R UBL3 SLC40A1 SPX TEX55 CCDC191 ZRANB3 NFYA IQGAP2 RUBCNL NUBP1 EIF2S3 ITGB8 DMXL1 GRID2IP COL10A1
PAGE4 KIR2DL5B KIR2DL5A ZDHHC8 EEA1 NF1 EFHD1 COMMD10 IQCH PLD5 MCM9 SUCNR1 TCHHL1 LRCH2 ANP32E CXCL2 HAS2 RNF128 KIR2DL4 CST11 FUNDC1 THAP10 RNFT1 FGA ERLIN1
TRIM10 WDR72 AGO2 FGF19 PUS3 CEP78 ARL6IP5 RNASE9 OPRM1 IL1RAP SAMD9L PLEKHA8 NAP1L2 KGD4 EIF3A MICAL2 TRH ATP11B NISCH LHFPL6 ZNF665 PLSCR4 SLC39A9 PDLIM5 FDX1
CCDC117 KDM5A LYRM4 ITFG2 MMRN1 EFR3B CHST9 MAP3K4 CCDC14 TPRX1 COL4A6 LIPF ZNF587 AADACL4 ST6GAL1 KIF9 N4BP2L2 TFAP2B BANK1 SERPINB11 H4C9 ZNF417 DOCK1 ARHGAP20 ELN
ASTN2 C11orf16 DCAF5 TRIM49 TBC1D2 ZNF548 TNFAIP3 MTM1 SPP1 ZSWIM2 SLC35B3 HYDIN BRD4 PRKACB CTCFL C8orf34 PABIR2 AMIGO2 RAD51AP1 TRIM49C LPGAT1 TOB2 CAP1 CAMSAP2 FDCSP
ZNF385B KCNT2 CCDC68 ADAMTS3 FAM180A CASP8 DSC1 HHIP BPNT2 C8A SFRP4 CYP24A1 COPS2 IMPA1 PPHLN1 SMIM17 TAFA1 SIGLEC9 SNX31 CCSER1 EXOC8 PLPBP BRWD1 LRRK2 PHLDB2
DDX60 MPPED2 HPRT1 NDUFA9 FOXP4 PEX5 DCLK1 FAM120AOS PRKN IDO2 CT62 SEPSECS DSN1 SRSF10 YWHAZ PCDH15 AKAP19 NRXN3 C1QTNF7 FYCO1 LTF DYNC1LI1 CAMK2N1 RAP1A CPE
FAM117B WNT16 TANK ZUP1 LTN1 CEP83 PSMA4 KLHL13 ANGEL2 F5 CCNC RERGL LPXN SREK1 MORN4 YLPM1 ZNF493 TRPM8 B3GNT4 GTF2H5 SFTA3 C5orf22 GPR63 NRCAM ISOC1
WDR43 ITGAM NIPA1 LHFPL1 NEK9 PAGE5 MGP EVC2 RRP36 C22orf31 ETF1 GLDN COL24A1 NUP98 FGG BEND2 SNX18 PPP1CC MEPCE CTNNA1 SPART IL1A MS4A7 BCOR SYNCRIP
ANKRD34C HEATR1 ZNF532 ACAD9 KATNAL1 ARK2N SLC6A15 SCIN PWWP3B TTC14 HACE1 AGBL2 GFRA3 CD96 CPD SLC25A40 STX12 SNAPC2 CXXC5 DYNLT3 TNNI1 C1GALT1 HEXA PRH2 JRKL
GOLGA6L9 TMEM87A PPDPFL CLOCK ULK3 C1QTNF3 UBQLN1 DEPP1 EGLN3 GPRIN3 ARID4B KRTAP9-9 ITGBL1 IER3IP1 FAM161B DAAM1 COX10 RAPGEF2 HSPA5 VCPIP1 VAX1 ZNF829 ADAM9 PFKFB1 PCBP2
JMJD1C ZNF347 STAG2 ZNF250 TP53RK PEG10 ZNF33B NSMAF SUN3 COQ10A TRIM9 CSN1S1 PIKFYVE COL9A3 FCRLA SSTR2 CCT5 MRPS16 MEST ARHGAP11A PDGFD NLGN4Y AKIP1 GNAI3 SORBS2
NUP62 CSRNP1 DTWD2 GCSAM SRSF8 TMA16 DDX18 KAT6B ABI1 COG5 SLC6A20 GPR82 KCNA1 DMC1 COBLL1 PLPP6 MCUR1 ATP11C NETO2 XRCC5 IGBP1 L3MBTL3 SLC12A6 NAV2 TMCC3
NCBP1 ELANE DPPA4 CALD1 DEFB125 CD226 PLK2 ST8SIA2 NFXL1 TMPO NEK4 PRKDC FGFR1 PTH2R CNTNAP5 CPQ ANKRD34B COA5 MAP7D3 CXCL6 CHD9 SLC39A10 CAPRIN1 SSX2IP UBXN7
ATP10D PTGER3 RUVBL1 RIMS2 PRSS35 FBXL17 PSMD5 IPO7 TRPC1 PLN HEY2 TSEN2 PCNA C22orf39 GEMIN8 GRIP1 KRTAP7-1 G2E3 SPC25 RHOB EFR3A PLAA OXGR1 ZC4H2 DIP2B
UTP14C TIMM23 SLC25A44 WASF1 PTEN PEX19 KBTBD3 ZNF100 ST20 LIMCH1 THUMPD1 PDIA6 TRIM36 TMEM132D CWH43 LRRFIP2 RBM44 IL18RAP ARHGAP25 HCFC2 C21orf91 ASCC3 BCL2A1 ODF2L GLYATL3
RELN P2RX5 ACSL4 CD86 DCAF12L1 TICAM2 CCDC8 LOC200726 FGF11 NEK7 ELOVL5 NTF4 CARD18 LRRC31 PCDHB13 ZNF586 SUMF2 FBXO4 OGN MLF1 HAUS2 OAS1 HKDC1 DCDC1 ATP5PB
CFAP58 TMED7-TICAM2 ZNF792 GOPC KLC4 ID4 ZNF639 NCAPH MMGT1 TRPM3 JADE3 CEACAM6 CHORDC1 ALG10 KLF9 PCDHGA7 URI1 RAB39A TFPI CYTIP ARHGEF9 KLF4 SCPEP1 FBLN1 CLU
DENND1B MTERF4 GLE1 NRN1 GLRB GYS2 FNDC3B OGFOD3 SMIM15 CYP8B1 GP5 EIF5AL1 PRCD SERPINB7 SPATA45 GNAL CDK12 ERC2 RNF169 HMGB2 NRAS TUBD1 ATP8A2 ANXA9 TAS2R13
FKTN

Link: http://www.targetscan.org/cgi-bin/targetscan/vert_70/targetscan.cgi?mirg=hsa-miR-3123
